GO term: dihydrolipoamide branched chain acyltransferase activity
Species: Pseudomonas aeruginosa PAO1
Database: Gene Ontology annotations
Description: Catalysis of the reaction: N(6)-[(R)-dihydrolipoyl]-L-lysyl-[protein] + 2-methylpropanoyl-CoA = N(6)-[(R)-S(8)-2-methylpropanoyldihydrolipoyl]-L-lysyl-[protein] + CoA. In addition to transferring the 2-methylpropanoyl group when acting on the oxoacid corresponding with valine, this activity also transfers the 3-methylbutanoyl and S-2-methylbutanoyl groups when acting on the oxo acids corresponding with leucine and isoleucine.
Identifier: GO:0043754
Synonyms: dihydrolipoamide branched chain transacylase activity; enzyme-dihydrolipoyllysine:2-methylpropanoyl-CoA S-(2-methylpropanoyl)transferase activity
Parent terms: is a acyltransferase activity, transferring groups other than amino-acyl groups
Aspect: molecular function
Evidence codes: IEA electronic annotation; ISS sequence or structural similarity

Genes annotated directly (1):
- bkdB (branched-chain alpha-keto acid dehydrogenase complex lipoamide acyltransferase): enables, IEA; ISS
